GO term: membrane coat
Species: Candidozyma auris
Database: Gene Ontology annotations
Description: Any of several different proteinaceous coats that can associate with membranes. Membrane coats include those formed by clathrin plus an adaptor complex, the COPI and COPII complexes, and possibly others. They are found associated with membranes on many vesicles as well as other membrane features such as pits and perhaps tubules.
Identifier: GO:0030117
Parent terms: is a membrane protein complex; part of cytoplasm; part of coated membrane
Child terms with annotated genes: clathrin coat (18); AP-type membrane coat adaptor complex (13); vesicle coat (15)
Aspect: cellular component
Evidence codes: IEA electronic annotation

Genes annotated directly: part of, IEA (20):
B9J08_000272, B9J08_001902, B9J08_001924, B9J08_002371, B9J08_003147, B9J08_004349, B9J08_004489, B9J08_004687, B9J08_005049, B9J08_005282, CJI97_001916, CJI97_002563, CJI97_002585, CJI97_002633, CJI97_003219, CJI97_004412, CJI97_004765, CJI97_004963, CJI97_005133, CJI97_005366

Further genes annotated to more specific terms (23):
B9J08_000206 B9J08_000518 B9J08_002191 B9J08_002206 B9J08_003069 B9J08_004196 B9J08_004731 B9J08_005244 CJI97_000209 CJI97_000520 CJI97_000618 CJI97_001576 CJI97_001591 CJI97_001657 CJI97_002093 CJI97_003141 CJI97_004260 CJI97_004340 CJI97_004474 CJI97_004720 CJI97_004848 CJI97_004898 CJI97_005326
